Organism: Homo sapiens
Source: ChEA3 tissue library, muscle
Content: genes co-expressed with the factor in samples of this tissue

Co-expressed genes (300):
ZNF347 ZNF426 GPALPP1 ZNF780A PPP5D1P UGT1A1 CCDC30 ZNF557 ALPK1 ZNF37A LINC02898 PUS7L C2orf81 NAPG ZNF506 FAM227A ZNF429 ZNF665 PDE12 LRRC57 ZNF493 ZNF765 ZNF549 WHAMMP3 KIR3DX1
CLN5 HTRA4 SLFN12L ZNF200 SHC4 ZNF470 LCLAT1 RP5-1000K24.2 EFHC1 LRRC74B RP11-307A17.2 C12orf76 NPFFR1 HELB OLA1P3 ZKSCAN3 ZNF562 ADH4 CA5B ZNF675 TPH2 TSPAN10 SPATA6L THUMPD1 PDE6A
ZNF490 ZNF382 ZNF519 ZNF224 ZBTB8B FAM221A NOX5 ZNF585B TEX9 CRYBB2P1 ZNF101 HSD17B2 ZNF891 RP11-111M22.2 ADGRF1 CYP4F8 C4BPB C12orf60 SLC14A2 GALR1 ZNF527 ZNF37BP SLC27A5 NWD1 TCAF2
ZNF480 SFT2D2 ALG11 ZNF670-ZNF695 NOPCHAP1 ZNF788P DISP2 INTU EPPIN NIBAN3 MCF2L2 RILPL2 ZNF26 ZNF430 ZNF674 KIF6 ERVW-1 RP11-74M13.4 ZNF471 CDKL5 ZNF773 CFAP221 ZFP14 RP11-749H20.3 RP11-124L9.2
CFAP69 MTRFR PGBD2 CA5A SLC35E3 ZDHHC15 CEP43 KIAA2012 LY9 KLRD1 NME7 MTO1 CCDC144BP RPAP2 EYS SSTR2 RP11-169L17.3 SHPRH RP11-47I22.4 CTCFL GLB1L3 PLEKHD1 SCART1 ZNF713 ZNF717
FAM228B ANXA13 CCDC144A AL023806.1 CCDC122 ATP9B SPTLC3 RAD51D DDHD1 KRABD5 PRDM5 GSTO2 SPEF2 CCDC125 DNAH7 FBXO15 HYKK RP11-153I24.5 FAM47E MRPS17P1 NANOG FRK IQCF3 TBC1D32 OR7D2
ACBD7 ZNF793 ZSCAN30 SRD5A1 FOXL2NB POU5F2 AC008072.1 XRCC2 AP002962.1 RP11-226E21.4 ODF2L EFCAB3 KIAA1328 CYB5R4 CCDC171 IGFL4 RP11-455G16.1 SULT1C5P FMO5 HTN3 CYB5R5 TSLIG3C CTD-2554C21.2 KYNU FCRL5
NXNL2 RDH16 PCDHA4 KCNV1 CCDC148 PATE4 AC073065.3 RP11-646I6.3 RP11-536C10.3 ZNF766 PLPP2 FSIP2 TPK1 SACK1F GYG2P1 RP11-10O17.1 CCDC169 EIF4E WDPCP TMEM192 ATXN3 B4GALNT2 ACSM2A HINFP TMC2
ARHGAP15 ITK UNC80 SLC6A20 MMS22L SIGLEC8 POTEC ASB3 RP11-484L7.2 IYD GFI1B GLIPR1L2 STK33 RASEF DELEC1 SLC28A2 CFAP97D1 CYP3A5 SLC22A25 METTL8 GOLGA2P11 TIGD1 EFCAB6 INO80C REDIC1
BCAS4 TYW5 RP11-402K9.1 SMAD2 UTS2B ZNF829 SULT1B1 PDZD9 TTC34 ADAM32 EFCAB12 HLA-L TRAPPC3L WHAMMP2 USP33 EFCAB5 ZNF585A TMEM212 ZNF440 ZNF571 ANKRD36BP2 MEIOC MPLKIP KPNA5 FAM241A
RP11-153M7.3 C8orf34 CD226 AKR1B15 ORC4 TMEM106B SFXN2 SCD5 CCDC90B ZNF621 SPN SCIN NAALADL2 ZNF483 MIPOL1 OPHN1 ZNF667 SPP2 ZC3H11D RP11-386I23.1 TRPM3 WTIP CLEC2D CTD-2311M21.2 IKZF3
FRRS1L SLC38A6 ANKLE1 USP8 TMEM236 APOL4 POC1B RPS6KA5 PRDM7 HLA-DQA1 GNRHR2 ZNF791 ADAMTSL3 HTN1 MCM9 C4orf36 ACSBG1 C2orf92 POU2AF1 DPY19L2P2 PXYLP1 SLC35A3 ASTN2 MGAT4C TCTN1

Transcription factor: ZNF225 (zinc finger protein 225)
